developmental and epileptic encephalopathy 15
Mus musculus, Alliance of Genome Resources disease annotations

A developmental and epileptic encephalopathy that has material basis in homozygous or compound heterozygous mutation in the ST3GAL3 gene on chromosome 1p34.

Identifier: DOID:0080414
Synonyms: DEE15; early infantile epileptic encephalopathy 15; EIEE15
Parent terms: is a early infantile epileptic encephalopathy; is a autosomal recessive disease; is a developmental and epileptic encephalopathy
Evidence codes: IEA electronic annotation

Associated genes (1):
- St3gal3 (ST3 beta-galactoside alpha-2,3-sialyltransferase 3): implicated via orthology, IEA based on ST3GAL3 (Hsa)
